quinolinic acid transmembrane transport
Saccharomyces cerevisiae S288C, Gene Ontology annotations

The process in which quinolinic acid is transported across a membrane.

Identifier: GO:1903222
Parent terms: is a dicarboxylic acid transport; is a nitrogen compound transport; is a carboxylic acid transmembrane transport
Aspect: biological process
Evidence codes: IMP mutant phenotype

Genes annotated directly (1):
- TNA1 (Tna1p): involved in, IMP PMID:23457190
